microRNA set: Gpr146
Species: Mus musculus
Database: miEAA, NPInter mature

microRNAs (18):
- mmu-miR-106a-5p
- mmu-miR-106b-3p
- mmu-miR-17-3p
- mmu-miR-20a-3p
- mmu-miR-20b-3p
- mmu-miR-291a-3p
- mmu-miR-294-3p
- mmu-miR-295-3p
- mmu-miR-297a-5p
- mmu-miR-297b-3p
- mmu-miR-297c-3p
- mmu-miR-302a-3p
- mmu-miR-302b-3p
- mmu-miR-302d-3p
- mmu-miR-599
- mmu-miR-6383
- mmu-miR-762
- mmu-miR-93-3p
